Organism: Homo sapiens
Source: Enrichr library DisGeNET
Set type: genes associated with a disease
Resource: https://www.disgenet.org

Genes (16):
ADRB2, COQ2, DKK1, FCER2, HLA-C, IFNG, IFNGR1, IL25, IL9, IRF4, LGALS1, MYDGF, NCF1, NOS2, SERPINB2, THBS1

Set: Parasitic infection
